Organism: Homo sapiens
Source: Enrichr library MAGMA Drugs and Diseases
Set type: genes mapped to variants associated with a trait
Resource: https://github.com/nybell/drugsets/tree/main/DATA/GENESETS

Genes (23):
- ADRA1A (adrenoceptor alpha 1A)
- ADRA1B (adrenoceptor alpha 1B)
- ADRA1D (adrenoceptor alpha 1D)
- ADRA2A (adrenoceptor alpha 2A)
- ADRA2B (adrenoceptor alpha 2B)
- ADRA2C (adrenoceptor alpha 2C)
- ADRB1 (adrenoceptor beta 1)
- AR (androgen receptor)
- CACNA1C (calcium voltage-gated channel subunit alpha1 C)
- CACNA1D (calcium voltage-gated channel subunit alpha1 D)
- CACNA1F (calcium voltage-gated channel subunit alpha1 F)
- CACNA1S (calcium voltage-gated channel subunit alpha1 S)
- CACNB1 (calcium voltage-gated channel auxiliary subunit beta 1)
- CACNB2 (calcium voltage-gated channel auxiliary subunit beta 2)
- CACNB3 (calcium voltage-gated channel auxiliary subunit beta 3)
- CACNB4 (calcium voltage-gated channel auxiliary subunit beta 4)
- CALCA (calcitonin related polypeptide alpha)
- CYP2D6 (cytochrome P450 family 2 subfamily D member 6 (gene/pseudogene))
- CYP3A4 (cytochrome P450 family 3 subfamily A member 4)
- KCNA5 (potassium voltage-gated channel subfamily A member 5)
- KCNH2 (potassium voltage-gated channel subfamily H member 2)
- KCNK2 (potassium two pore domain channel subfamily K member 2)
- SCN1A (sodium voltage-gated channel alpha subunit 1)

Gene list: Dronedarone
